Cardiac Arrest
Homo sapiens, Enrichr library DisGeNET

Set type: genes associated with a disease
Resource: https://www.disgenet.org

Genes (200):
RAPGEF5, DSP, IGFALS, RAB3GAP1, CEP85L, ARHGEF7, LINC01550, RHBDF1, CBS, IL18, KCNJ2, MXD1, PHLPP1, ENO2, NR3C2, RNU1-4, YWHAZ, SOD1, IFI27, CALM2, AVPR2, NDUFB11, PAX5, LTC4S, IFNA1,
PSMD9, RAN, CXCL8, IL6, PGF, CACNB2, RNPS1, CDKN2A, PDXK, E2F1, SEMA3A, ATXN8OS, RNU1-1, PLN, CAT, HDAC4, KCND2, CACNA1G, CDC7, TNF, MPO, ATXN2, SERPIND1, PTGS2, IL10,
MIR648, SPTBN2, ASCC1, LOC102724560, NOLC1, NOP56, MAP2K7, HLA-B, SLCO6A1, TRDN, DCTN6, ITGB1, CCL5, ABCC8, HBG1, NOS2, PPP2R2B, HBA1, SCA30, GADD45A, STAT1, GSTM1, HPGDS, SCT, DNAAF9,
PLB1, SAMD9L, DYNLL1, ADCY6, TGFBR2, CALM3, EGFR, PLA2R1, MIR122, TMED7-TICAM2, PLA2G1B, TBP, KCNH2, ITPR1, CTSD, C9orf72, LMNA, IFNG, ALK, H2AZ1, NOS1AP, MBL2, SCD, ACADVL, HBS1L,
PRKCG, AR, FGF14, SLC12A9, CASQ2, HBB, ITGA2B, TP53, IFNA13, MIR21, PCYT1A, SMN1, KRT90P, ERBIN, BRCA1, AFG3L2, ERBB2, KCNQ1, RBL2, SCN5A, SELE, CCL2, PDE4A, KCNJ5, FGFR2,
GPC5, LY6E, BCL11A, SELP, AMBP, ITPR3, IL17A, CDKN1A, RYR2, ATXN1, ELOVL4, IL4R, MTHFR, TANGO2, TNFRSF8, ATXN3, INS, MYB, TIMP3, TNFSF14, RNU2-1, UGT1A1, PDYN, GSTK1, ELANE,
SCN2A, GPD1L, TMED7, TGM6, TBX5, APOE, KCNE3, POMC, ICAM1, TFRC, CALM1, CAPN1, PKP2, TWNK, CD40, GMNN, HSPA5, ATXN7, EDN1, ACE, ATR, PPP1R15A, CCND1, ELOVL5, NFKB1,
MAD2L1, GSTT1, HLA-A, MAD1L1, FXN, TAF6, CASP3, IL1B, GSTP1, HMOX1, ZNRD2, TRPM4, TSPYL1, RBL1, CPLANE1, PAK1, ATN1, CACNA1A, TICAM2, MT-ND1, DDX53, PLEKHG4, HBA2, G6PD, MXI1
